Organism: Xenopus laevis
Source: Xenbase phenotype annotations

Genes whose perturbation gives this phenotype (8):
- adam13.L (ADAM metallopeptidase domain 13 L homeolog): morpholino injection PMID:36786311
- adam13.S (ADAM metallopeptidase domain 13 S homeolog): morpholino injection PMID:36786311
- dstn.L (destrin, actin depolymerizing factor L homeolog): morpholino injection PMID:38825188
- dstn.S (destrin, actin depolymerizing factor S homeolog): morpholino injection PMID:38825188
- hmgn1.L (high mobility group nucleosome binding domain 1 L homeolog): morpholino injection PMID:34478234
- hmgn1.S (high mobility group nucleosome binding domain 1 S homeolog): morpholino injection PMID:34478234
- nsd2.L (nuclear receptor binding SET domain protein 2 L homeolog): morpholino injection PMID:31031646
- tacc3.L (transforming acidic coiled-coil containing protein 3 L homeolog): morpholino injection PMID:31031646

Phenotype: abnormal cranial neural crest
Abnormality of cranial neural crest.
Identifier: XPO:0100513
Synonyms: abnormality of cranial neural crest
